# CC2D1A (coiled-coil and C2 domain containing 1A)

Organism: Homo sapiens
Source: ChEA3, GTEx co-expression library
Content: the 300 genes whose expression follows the factor's most closely across GTEx samples

Co-expressed genes (300):
ULK3, SH3GLB2, DGKQ, MISP3, CKMT1A, FCSK, NOXA1, HCN3, CEP170B, CIAO3, SPIRE2, OSBPL2, RNF43, CDC42BPG, PPFIA3, ELMO3, RALGPS1, MINK1, TNK1, FBXL6, C1orf35, AP1G2, ST14, GGT6, IP6K2,
KIFC2, RASSF7, LPCAT4, ARHGEF16, SEMA4G, PLA2G4B, COQ4, PLCH2, TMEM54, CBLC, RECQL, CGN, BRF1, STAP2, ACOT9, TPD52, INAVA, ANO9, ZFYVE27, SMPD3, MIGA2, RAB40C, EME2, CDC73, LATS2,
SLC22A23, AIDA, ATP10B, RUSC1, CDS1, POLK, PRXL2C, TNFRSF25, FXYD3, DQX1, LLGL2, ADCK5, GTF3C5, PPP1R37, KDF1, TOP6BL, GINM1, DGCR2, ERBB3, PALM2AKAP2, CARMIL3, TPRN, CAMSAP3, C1orf210, TSEN54,
RCE1, LRRC45, JMJD7, HPS4, DLG3, CORO2A, CHP2, PLEKHG5, PPIP5K1, RAPGEFL1, SPINT1, ZNF597, MAP7D3, RABL6, MAPK8IP3, E4F1, NEIL1, MAPRE1, UTP23, WWC2, MARVELD3, GPN3, ZNF133, PIDD1, SCRIB,
AP1M2, DEGS2, GOLGA7B, SNRPB2, CDC27, CTBP1, IFNLR1, RALGDS, ASAP1, NELFA, TMEM63C, ATP2C2, MARK2, SPINT1-AS1, PLPP2, DOK4, DDR1, KLHL20, PRSS8, CLSTN1, CDH1, DOLPP1, LIMS1, PRRG2, C6orf136,
ITGB1, ACAP3, RAP1B, TSLIG3C, KRTCAP3, SLC44A3, CXXC1, ANO6, LINC00511, FNDC3B, ANO8, CAPZA2, ATG4B, CFAP97, MAP3K9, VANGL2, ARHGAP32, HID1, CCDC120, PLEKHA6, YTHDF3, MKRN2OS, FAM114A2, C11orf58, PTPRF,
ANXA5, CLDN4, TMEM45B, ESRP1, PRKD3, HINFP, KMT5C, TMEM238, FBXO44, SDCBP2, CROCC, FHIP2A, RAB26, RBMS1, IL6ST, TOR1AIP1, LRATD1, TJP3, PAK2, ATP2C2-AS1, C2CD2L, PAXIP1-DT, IAH1, TMEM185B, SLFN12,
RO60, ERCC8, MIB2, STX19, VPS53, ANXA6, CRB3, HR, MYH14, PTPRG, SH2B3, CLDN7, F2RL1, RGS12, FADS6, CYP4F12, CNNM4, SSH3, ANKZF1, HEG1, NEURL4, SLC27A4, GPRIN2, MST1R, PICK1,
STK3, SLC37A1, FCF1, GRIPAP1, CENPT, IL17RE, B3GNT4, LLPH, ERGIC2, MYO5B, CYP20A1, CUL9, BNIP2, HECTD3, PGAP3, NUDCD1, SEC23A, HMGN4, PKIB, VPS26B, OSTM1, CHST5, PIGK, OVOL2, PTPN23,
TMEM35B, PIP4P1, ACVR1B, BZW1, SLC25A32, CLDN3, PIGZ, HYCC1, PRR36, CALU, POT1, TFAP2E, ZNF692, ATP11C, SIPA1L3, RHBDL1, ZNF322, NHSL3, TARBP1, KLF5, AGAP3, ZFYVE28, HSBP1L1, B3GALT5, AZI2,
DMAP1, SRGAP3, SREBF2, SNRNP70, TMTC1, RCAN3, TNK2, RBM7, MADD, FAT4, SPPL2B, WFIKKN1, TMC4, ARF5, SP2-AS1, REPS1, TCHP, TMED5, MEN1, EPCAM, COXFA4L3, BCL2L15, TTC19, FERMT2, EPHB3,
PLEKHA8P1, CBFA2T2, DDX51, LINC02210, QTRT1, ABHD17C, EXPH5, SS18L1, SPINT2, RBM10, ENTPD8, ARL6IP5, ARL13B, CTSL, OTUB1, SNAP23, IPO11, RASSF8, NSG1, PXDN, CDX1, POGLUT2, GSTO2, MAST1, CKMT1B
